Organism: Homo sapiens
Source: ChEA3, GTEx co-expression library
Content: the 300 genes whose expression follows the factor's most closely across GTEx samples

Co-expressed genes (300):
RPSAP52, HMGA2, LINC02454, STEAP1B, LINC01204, LINC00517, NT5E, IKBIP, COL6A3, TNPO1-DT, KDELR3, MYOSLID, LOXL2, FGF5, DCBLD2, LOX, RCN3, ANXA2, ULBP3, CD109, TGFBI, TRAM2, IGF2BP2, LINC01775, LINC00707,
LINC01119, SPRY4-AS1, STEAP1, COL1A2, HS3ST3A1, GPX8, HAS2, INSYN2B, LINC00941, KIF20A, MME, LGALS1, CCBE1, TWIST1, YIPF5, MPP4, ADAM9, OR7E12P, PIMREG, DEPDC1, FKBP10, DKK1, TWIST2, KIF23, CLEC11A,
LINC01085, PLOD2, ECT2, GNPNAT1, FOXD1, MIR221, LINC00619, RCN1, CCDC80, WNT5A, SPDL1, IGF2BP3, CALU, MT1L, SERPINE1, LINC01910, ABL2, PSG1, LINC01117, CKAP2L, FBN1, CENPI, ADAMTS6, LINC00525, HOXC-AS3,
AGAP2-AS1, DEPDC1-AS1, SEPTIN11, ASPM, SKA3, EMC1, SHCBP1, CTHRC1, FAP, ADAM12, HERC4, IFNE, ANXA5, EIF2AK4, CEP55, KIF20B, PRR11, LINC01060, OR1J4, GCNT1, MELK, SCARNA22, KIF4A, NECTIN3, COL1A1,
CENPE, GNAS-AS1, LNCOG, ARHGAP11A, AXL, CXCL5, HTR7P1, HIF1A, APCDD1L-DT, LINC01426, ALDH1L2, RECQL, LINC00960, TPM4, PLOD1, PSG5, KIF14, PCOLCE, CENPF, FOXC2-AS1, PCDHGA11, SPOCD1, P3H1, TSSC2, MYOF,
CHML, PAPPA, GTF2H3, NCAPG2, CCNB1, DCBLD1, PRC1, VGLL3, SRGAP1, EXT2, KCNK2, POGLUT2, HMGA1, DSEL, RDUR, FANCB, COL5A2, SNAPC1, CDK15, GARS1, CKAP4, CIP2A, FRMD6, IQGAP3, LMNB2,
TNPO1, ERCC6L, ASCC3, CUL4B, TPX2, HOXC6, GNB4, NEIL3, TAF1B, LINC00601, BIRC5, ARSJ, GREM1, ADAMTS12, RAI14, GPR176, PRKDC, LINC02015, OR1J2, LINC01111, MT2A, TFPI2, RRAS2, FN1, CCNA2,
CKAP2, IGF2BP1, FKTN, DIAPH3, PSG9, TK1, SWINGN, RARS1, PRR16, NDC80, FKBP14, LINC00595, RAET1E-AS1, C8orf48, PWP1, CDC27, DTYMK, RECK, HOXC8, CHEK1, PSG2, PCDH18, HOXC-AS2, SMURF2, PDCD1LG2,
ADAMTS2, POFUT1, FOXM1, TMSB10, DLGAP5, GOPC, OPN3, XPOT, TNFRSF10D, RUNX2, ELK3, PCDHGB4, TUBB, SNORD17, POLE2, CAV1, ADAMTSL1, LY6K, ASAP1, BCL2L2-PABPN1, LMO7-AS1, GTSE1, SSB, RNASEH2A, TMEM119,
CLSPN, TICAM2, RPL22L1, EDA2R, TRAM1, LINC00607, GINS4, MRC2, CLMP, NCAPG, STT3A, EXO1, CENPA, LINC00968, GANAB, OSTC, BICC1, PRKD1, PXDN, TRIP13, ADAM10, CMKLR2, PLOD3, HMMR, PTX3,
MIR199A2, VEGFC, BRIX1, CENPK, MSANTD3, NUDCD1, COPB1, CYTOR, HYCC1, TRNP1, MMP14, SPC24, HEATR1, EPG5, SPC25, PCDHGA12, PCNX4, CNIH1, SMC2, WDHD1, KIF18A, HIF1A-AS1, GAS6-DT, SLC35B2, MIR4527HG,
TMX3, ITGB1, SEC24D, LINC01483, RASAL2-AS1, PRRC1, KIF11, COPA, NRP1, SNX6, ADM, CLMAT3, ASPH, ABI3BP, C5orf34, COL6A2, RUVBL1, TRPA1, YY2, CENPL, DSE, HAUS6, WASHC5, CENPO, EPRS1

Transcription factor: RFX8 (regulatory factor X8)
